GATA3
Homo sapiens, Enrichr library Transcription Factor PPIs

Set type: proteins that physically interact with the named protein or belong to its complex

Genes (26):
AR, BMI1, BRCA1, ETS1, ETS2, FOXP3, HDAC3, HDAC4, HDAC5, IL3, IL4, IL5, LMO1, LMO2, MDM2, MED1, MYB, PRKACA, RARB, REPIN1, SATB1, SPI1, TAL1, TBX21, UBC,
ZFPM2
